Organism: Homo sapiens
Source: Enrichr library Virus-Host PPI P-HIPSTer 2020
Set type: human proteins that interact, or are predicted to interact, with a virus or viral protein
Resource: http://phipster.org/

Genes (131):
AHCY, ARHGAP32, ARHGEF11, ARHGEF4, ARRB2, B2M, BAG3, BRCA1, CCL1, CCL11, CCL13, CCL14, CCL15, CCL16, CCL17, CCL18, CCL19, CCL2, CCL21, CCL22, CCL23, CCL24, CCL25, CCL26, CCL27,
CCL3, CCL3L1, CCL4, CCL4L1, CCL5, CCL7, CCL8, CD200R1, CD2AP, CD4, CD7, CD8A, CDK2, CLEC10A, CSNK2A1, CTNNB1, CTSL, CX3CL1, CXCL1, CXCL12, CXCL13, CXCL2, CXCL3, CXCL5, CXCL6,
CXCL8, CXCL9, DAAM1, DIAPH1, DIAPH3, DIDO1, DTX3, EGFR, ELAVL1, ENAH, EP300, ESR1, EVL, EZR, FASLG, FBXO11, FLT1, FMNL1, FN1, GRAP2, GRB2, GSK3B, HSP90AA1, HSP90AB1, HSPA5,
IGSF8, ITGA4, KDM6B, KIR3DS1, LILRB1, LILRB2, MEX3C, MMP28, MPZ, MPZL3, MSN, NEDD9, NFATC4, PALLD, PDE4D, PF4, PF4V1, PFAS, PPBP, PRSS3, PTGES3, RAPH1, RBM15, SFN, SFTPA2,
SIGLEC15, SNX17, SQSTM1, SRC, SRPK2, STAT1, STAT3, TARS1, TIMD4, TP53, TRB, TREM2, TRGV3, UBC, USP19, VARS1, VCAM1, VPREB3, VSIG1, VSIG4, VSTM2B, VSTM4, WASF1, XCL2, YLPM1,
YWHAB, YWHAE, YWHAG, YWHAH, YWHAQ, YWHAZ

Set: Human betaherpesvirus 5 chemokine vCXCL2 (gene: UL147)
